# Decreased Vascular Permeability MP:0003071

Organism: Mus musculus
Source: Enrichr library MGI Mammalian Phenotype Level 4 2024
Set type: genes associated with a phenotype
Resource: http://www.informatics.jax.org/

Genes (16):
- Esam (endothelial cell-specific adhesion molecule)
- Cdh5 (cadherin 5)
- Esm1 (endothelial cell-specific molecule 1)
- Tacr1 (tachykinin receptor 1)
- C4a (complement C4A)
- Aqp1 (aquaporin 1)
- Myof (myoferlin)
- Ltc4s (leukotriene C4 synthase)
- C3 (complement component 3)
- F2r (coagulation factor II thrombin receptor)
- Cysltr1 (cysteinyl leukotriene receptor 1)
- Nos3 (nitric oxide synthase 3, endothelial cell)
- Hmgxb4 (HMG box domain containing 4)
- Ptgs2 (prostaglandin-endoperoxide synthase 2)
- Rag1 (recombination activating 1)
- Kit (Kit proto-oncogene receptor tyrosine kinase)
